# PMC8020666-pnas.2015855118.sd07.xlsx-ape DE NC24-List Of Genes Up-Regulated In Apes As Compared To AAMs At Baseline Using Cells Tha Have Been In Culture With No Treatment For 24 Hours

Organism: Homo sapiens
Source: Enrichr library Rummagene signatures
Set type: gene sets mined from supplementary tables of open-access papers
Resource: https://rummagene.com/

Labelled up (442):
KRT5, PCNX1, PIWIL2, LARGE2, SUPT7L, PPP1R3E, SIGLEC11, SEC23B, GALNT14, TNFAIP3, TRIM35, TMPRSS3, AMY2B, LOXL1, ZNF490, TRIM66, KRT2, CHL1, FYN, CDK5RAP3, FHIT, LRFN4, CCDC57, ZNF117, PRPF38A,
WNT10B, PDE4DIP, WNT1, CDK3, MIB2, GEMIN4, CCDC170, ZNF639, SPEF2, DICER1, SIGLEC16, TXNDC12, HOOK2, PHC2, ABHD10, ZNF718, SIDT1, AMIGO2, AGPAT4, FAM199X, DHTKD1, TMEM200A, MTMR11, RAPGEFL1, ASTL,
XAF1, PHLDB2, P3H3, RHBDF2, DENND11, LDHAL6B, MCTP1, ANGPT4, CARF, CAMK1G, PEAK1, DDX27, CUZD1, PRMT2, ESM1, C1QTNF3, PCSK7, SNAI3, GALNT10, DUOX2, ZGRF1, XRRA1, LGALS2, RAPGEF4, PICK1,
CNKSR2, SNAPC2, TANC2, DOCK9, KIF2A, ENTREP3, NSUN3, ZNF786, ZNF397, MRPL58, SLC4A8, ADAMTS1, CD300A, ANKRD34B, APPBP2, CACHD1, IL18RAP, VXN, LHX4, SARM1, OSBPL3, LGR6, CYB561D1, SPTLC1, CENPH,
VEPH1, ZDHHC2, NPTXR, TMPRSS11B, BAG3, SYNGAP1, CRHBP, FMNL3, FXYD6, NFE2L2, TIMD4, ARHGEF9, TCTN3, ZNF726, FRAT1, INTS14, ZNF732, EFNA4, NFKB2, SLC12A3, LRRC23, TIMM8A, TMEM45A, CBFA2T2, CAMKK1,
N4BP2L2, ZNF12, ZNF90, SLCO4A1, TMEFF1, SLC13A4, FAM24A, THEM6, HDAC7, FGFR2, SNPH, ZNF595, PHYKPL, TRPV3, IL17C, MCCC2, L3HYPDH, TTLL4, TAF1D, RNF213, AMY1A, OAZ2, SRP9, RNF207, BRICD5,
FRMD3, AVL9, PRPF3, POLN, TEAD2, SNTA1, THEM4, UBE3B, SGTB, SUOX, COQ7, SLC5A6, TOE1, INO80E, PIM2, SULT2B1, FCHSD2, TGM5, LMO7, ADAM22, TNNT1, TNFRSF4, PLS1, DYSF, TRMT1,
CXCL9, MEI1, EPHB4, ENPP3, PCNP, SEC22C, SIRT6, USE1, ITIH3, GRID2IP, EHMT1, HKDC1, FSIP2, ALKBH4, DNAAF1, ACBD6, FAM24B, SLC20A2, CNEP1R1, STK32C, GBGT1, HSD17B1, INTS4, PLIN4, LOXL2,
HSPA1L, MCAM, PKN3, DLEU7, ZC3H3, USP43, COLQ, MAST4, RNPEP, SYT2, CDHR3, CYP11A1, ZNF496, ADARB1, ADGRA3, CDC42EP1, CATSPER1, METTL8, MINAR1, TBC1D4, WDR35, TNS4, TTC9, EFCAB3, NAMPT,
TFR2, PTPRK, GHRL, INSRR, DGLUCY, ADGRB1, PTPRD, NOL3, ZNF641, TRAF5, IL13, SLC44A2, TMEM79, MKRN3, OFD1, ZNF728, ZNF716, KY, GJB6, ATP5MK, ASB16, TYK2, ELAPOR1, JAM2, RAB36,
COL19A1, ZMIZ1, TNFSF10, TECR, PRKAA1, NEK11, NCLN, SP140L, RNF157, SHD, MLH1, FAM168A, COX15, MTHFS, CEMIP, N4BP3, SERINC4, ACSL3, USB1, TTC16, SCARF1, DISC1, ASTN2, NDOR1, METTL4,
CFAP58, NCMAP, ZNF708, STARD10, CCDC146, AUH, STX6, NREP, ACOX1, CHD2, AKAP12, ZNF354B, BCR, GCH1, PIK3IP1, NLRP1, PABIR3, MFSD2A, PRRT3, PNPLA1, KIF19, PDCD4, VWA7, HSD17B12, CACNG6,
ZNF804A, CHGA, EEF1D, MIMS1, PRCD, ADM, ABCB8, ASIC3, SNX20, TRNT1, CUBN, MRPS5, TRPM6, STMN3, SH3YL1, CCDC81, SRBD1, MCM7, PRKCZ, SERPINF1, TRPV5, AMOTL1, OTOF, RBP7, AMY2A,
TNNI3K, GCHFR, HSPH1, GABRR2, AQP3, SORCS3, PLIN5, MORC4, IGFN1, CD300E, PIK3C2A, JHY, PACSIN1, TOMM34, HPGD, IL1A, CA13, PRRT4, ARHGEF26, VMP1, NODAL, WASF1, CDHR1, CACNA1C, AOC1,
SACK1F, SYNJ2, HPS3, SLC49A3, SPIRE2, LDHAL6A, CDCP1, SERPINB8, KIF21A, ANKMY1, PLEKHB1, DCK, ARHGEF25, CEP126, MAK, FXYD6P3, CENPL, ICAM1, PEX2, LRRN2, CYGB, AMY1C, MSANTD3, DUOX1, SERPINH1,
RAB38, SERINC2, AMY1B, SLC5A9, NTN5, DKK3, COL1A1, CCDC92, FPGT-TNNI3K, ADHFE1, NEMP1, MAMSTR, REM2, PRKAR2A, MTERF1, LYSMD2, SPECC1, CHKB, PIDD1, CCDC88B, FBXO15, STAT1, VAMP1, OXLD1, COL24A1,
SYTL1, PER2, BEX3, UGT8, RBM6, LEPROTL1, TOGARAM2, SULT1B1, SECTM1, ROPN1L, EYA1, SIGLEC10, AP1M2, SP140, TAFAZZIN, NOLC1, MAL, AOC3, ARFIP1, FNTA, CTC1, LONRF1, KRT86, ADD2, CDK10,
SPATA20, THAP1, ZNF839, ADGRL1, TGM3, GLB1L3, TBC1D32, CALCA, PDXK, DLEC1, PKP4, PTPRU, CACNA1I, IARS2, METTL17, MSANTD3-TMEFF1, UBE2D1

Study: PMC8020666
